positive regulation of cell population proliferation
Arabidopsis thaliana, Gene Ontology annotations

Any process that activates or increases the rate or extent of cell proliferation.

Identifier: GO:0008284
Synonyms: up regulation of cell proliferation; up-regulation of cell proliferation; upregulation of cell proliferation
Parent terms: is a regulation of cell population proliferation; is a positive regulation of cellular process
Regulates: positively regulates cell population proliferation
Aspect: biological process
Evidence codes: IBA biological aspect of ancestor; IDA direct assay; IGI genetic interaction; IMP mutant phenotype

Genes annotated directly (26):
- HB-3: acts upstream of or within, IMP PMID:15753038
- HB-8 (homeobox-leucine zipper protein ATHB-8): acts upstream of or within, IMP PMID:11402194
- ELO1 (Paxneb protein-like protein): involved in, IMP PMID:17565971; IMP PMID:19500300
- ELP6 (elongator protein 6): involved in, IMP PMID:19500300
- RGF7 (root meristem growth factor-like protein): involved in, IDA PMID:20798316
- RGF6 (root meristem growth factor): involved in, IDA PMID:20798316
- E2F1 (E2F transcription factor 1): involved in, IMP PMID:19937368
- FUS3 (AP2/B3-like transcriptional factor family protein): involved in, IDA PMID:15363412
- RGF2 (root meristem growth factor-like protein): involved in, IDA PMID:20798316; IBA
- RGF1 (root meristem growth factor 1): involved in, IDA PMID:20798316; IBA
- RGF3 (root meristem growth factor): involved in, IDA PMID:20798316; IBA
- AT4G16850 (uncharacterized protein): acts upstream of or within, IMP PMID:33092536
- RGF9 (root meristem growth factor): involved in, IDA PMID:20798316
- WOX2 (WUSCHEL related homeobox 2): acts upstream of or within, IGI with WOX8 PMID:17706632
- RGF4 (root meristem growth factor-like protein): involved in, IDA PMID:20798316
- AT3G07870 (F-box and associated interaction domains-containing protein): acts upstream of or within, IMP PMID:28340173 | involved in, IBA
- HPY2 (RING/U-box superfamily protein): involved in, IMP PMID:19682286
- SWP (RNA polymerase II transcription mediator): acts upstream of or within, IMP PMID:12426376
- RGF5 (root meristem growth factor): involved in, IDA PMID:20798316
- SMP1: acts upstream of or within, IMP PMID:15937226
- ABO1 (IKI3 family protein): involved in, IMP PMID:19500300
- CDC2 (cell division control 2): acts upstream of or within, IMP PMID:16460514
- CYP78A5 (cytochrome P450, family 78, subfamily A, polypeptide 5): acts upstream of or within, IMP PMID:18061566
- WOX8 (WUSCHEL related homeobox 8): acts upstream of or within, IGI with HB-3 PMID:17706632
- DEL2 (DP-E2F-like 2): involved in, IMP PMID:19937368
- ELP2 (elongator protein 2): involved in, IMP PMID:19500300
